# Abnormal helix morphology

Organism: Homo sapiens
Source: Human Phenotype Ontology gene annotations

An abnormality of the helix. The helix is the outer rim of the ear that extends from the insertion of the ear on the scalp (root) to the termination of the cartilage at the earlobe.

Genes with this phenotype in their diseases (26):
- SULT2B1 (sulfotransferase family 2B member 1): Lamellar ichthyosis (ORPHA:313, frequent)
- NR2F1 (nuclear receptor subfamily 2 group F member 1): Optic atrophy-intellectual disability syndrome (ORPHA:401777, occasional)
- ALOX12B (arachidonate 12-lipoxygenase, 12R type): Lamellar ichthyosis (ORPHA:313, frequent)
- GPC3 (glypican 3): Simpson-Golabi-Behmel syndrome (ORPHA:373, frequent)
- NIPAL4 (NIPA like domain containing 4): Lamellar ichthyosis (ORPHA:313, frequent)
- GPC4 (glypican 4): Simpson-Golabi-Behmel syndrome (ORPHA:373, frequent)
- NF1 (neurofibromin 1): Neurofibromatosis-Noonan syndrome (ORPHA:638, very frequent)
- PEX2 (peroxisomal biogenesis factor 2): peroxisome biogenesis disorder 5A (Zellweger) (OMIM:614866)
- PEX5 (peroxisomal biogenesis factor 5): peroxisome biogenesis disorder 2A (Zellweger) (OMIM:214110)
- ASPRV1 (aspartic peptidase retroviral like 1): Lamellar ichthyosis (ORPHA:313, frequent)
- LIPN (lipase family member N): Lamellar ichthyosis (ORPHA:313, frequent)
- SDR9C7 (short chain dehydrogenase/reductase family 9C member 7): Lamellar ichthyosis (ORPHA:313, frequent)
- SPECC1L (sperm antigen with calponin homology and coiled-coil domains 1 like): SPECC1L-related hypertelorism syndrome (ORPHA:1519, frequent)
- PEX1 (peroxisomal biogenesis factor 1): peroxisome biogenesis disorder 1A (Zellweger) (OMIM:214100)
- JUP (junction plakoglobin): Lethal acantholytic erosive disorder (ORPHA:158687, occasional)
- PORCN (porcupine O-acyltransferase): Focal dermal hypoplasia (ORPHA:2092, frequent)
- MAP2K2 (mitogen-activated protein kinase kinase 2): Neurofibromatosis-Noonan syndrome (ORPHA:638, very frequent)
- ABCA12 (ATP binding cassette subfamily A member 12): Lamellar ichthyosis (ORPHA:313, frequent)
- CYP4F22 (cytochrome P450 family 4 subfamily F member 22): Lamellar ichthyosis (ORPHA:313, frequent)
- ALOXE3 (arachidonate epidermal lipoxygenase 3): Lamellar ichthyosis (ORPHA:313, frequent)
- DSP (desmoplakin): Lethal acantholytic erosive disorder (ORPHA:158687, occasional)
- TCF4 (transcription factor 4): Pitt-Hopkins syndrome (ORPHA:2896, very frequent)
- TGM1 (transglutaminase 1): Lamellar ichthyosis (ORPHA:313, frequent)
- MARK2 (microtubule affinity regulating kinase 2): autosomal dominant intellectual developmental disorder 76 (OMIM:621285, 4/10)
- NDP (norrin cystine knot growth factor NDP): Norrie disease (ORPHA:649, occasional)
- SETBP1 (SET binding protein 1): Schinzel-Giedion syndrome (ORPHA:798, frequent)

Further genes annotated to more specific terms (176):
NSD2, SOS2, ZMYND11, EBF3, TUBB, ADAMTSL2, UFD1, BMP2, GeneID:105259599, ZFX, BICRA, SEMA3E, CDKN1C, FREM1, RRAS2, GNB1, H4C5, CTCF, BCOR, NFIA, CACHD1, RRAS, CPOX, PIGN, GON4L,
PIGY, CSPP1, KCNQ1OT1, SLC6A8, ZMPSTE24, HOXA2, SCNM1, PPP1CB, RECQL4, JKAMP, PLCB4, DOCK7, DACT1, TGFB3, ASXL2, BRAF, AFF4, AFF2, RNU2-2, LZTR1, AMOTL1, TWIST1, COL2A1, SMS, DHX30,
EDEM3, EDN1, AHDC1, NAA10, CPT2, TMEM94, TAF1, KRAS, KCNQ1, PIGL, GDF11, NBN, CREBBP, ZMIZ1, SLC26A2, ZNF462, COMT, AGO2, PIGB, ACBD5, ARVCF, RIT1, SALL1, FGFR3, ERF,
SIN3A, FOXP1, HIRA, CHD7, CASP2, TCF3, SCARF2, BHLHA9, TBX1, FBN2, LONP1, POGZ, KDM2B, PPP2R3C, SLC32A1, DYRK1A, FZD2, FGFR2, PIGA, DDX3X, PIGO, NFIX, NRAS, KIAA0586, NIPBL,
CLIC2, EP300, AMER1, MED12, RNU4-2, TFAP2A, CBL, SOS1, HS2ST1, PGAP3, FBN1, EBP, MAPRE2, HYAL2, RAF1, CDH2, DIS3L2, SEC24C, CDK13, XYLT2, TBX2, AMMECR1, PYCR2, SMC1A, ZSCAN10,
KMT2D, RB1, PYCR1, STEEP1, VPS51, FOXP2, GP1BB, RPS23, SUPT16H, HIVEP2, SLC25A12, CSNK2A1, TCTN3, SPOP, SPRED2, SLC16A2, RNU5B-1, RTTN, ACTB, RASA2, MAP2K1, MRAS, FANCB, JMJD1C, KANSL1,
TRIO, PIGS, PGM2L1, RREB1, PTPN11, IGF2, PBX1, NARS1, PIGV, MAP1B, CHUK, SEPHS1, FN1, FRAS1, KCTD1, TASP1, PIGW, GNAI3, EFTUD2, AASS, HSPG2, LMNA, PGAP2, DDX6, BCL11A,
PAH

Identifier: HP:0011039
Synonyms: Abnormal helices; Abnormality of the helix; Helix abnormal
Parent terms: is a Abnormal pinna morphology
Child terms with annotated genes: Thickened helices (55); Posterior helix pit (8); Long hairs growing from helix of pinna (1); Abnormally folded helix (101); Hypoplastic helices (11); Abnormality of the crus of the helix (14); Cleft helix (3); Prominent ear helix (7); Thin ear helix (4); Darwin tubercle of helix (4); Squared superior portion of helix (1); Abnormal incisura morphology (2)
